LSM5
Homo sapiens, Enrichr library BioPlex 2017

Set type: proteins that physically interact with the named protein or belong to its complex
Resource: http://bioplex.hms.harvard.edu/

Genes (29):
- LSM7 (LSM7 homolog, U6 small nuclear RNA and mRNA degradation associated)
- AKAP7 (A-kinase anchoring protein 7)
- LSM1 (LSM1 homolog, mRNA degradation associated)
- POLH (DNA polymerase eta)
- NAA38 (N-alpha-acetyltransferase 38, NatC auxiliary subunit)
- PRPF3 (pre-mRNA processing factor 3)
- LSM3 (LSM3 homolog, U6 small nuclear RNA and mRNA degradation associated)
- LSM6 (LSM6 homolog, U6 small nuclear RNA and mRNA degradation associated)
- RDH13 (retinol dehydrogenase 13)
- SART3 (spliceosome associated factor 3, U4/U6 recycling protein)
- PRPF31 (pre-mRNA processing factor 31)
- PATL1 (PAT1 homolog 1, processing body mRNA decay factor)
- S100B (S100 calcium binding protein B)
- MEPCE (methylphosphate capping enzyme)
- PRPF4 (pre-mRNA splicing tri-snRNP complex factor PRPF4)
- SNRPD2 (small nuclear ribonucleoprotein D2 polypeptide)
- HAPLN3 (hyaluronan and proteoglycan link protein 3)
- RBM42 (RNA binding motif protein 42)
- LSM4 (LSM4 homolog, U6 small nuclear RNA and mRNA degradation associated)
- SART1 (spliceosome associated factor 1, recruiter of U4/U6.U5 tri-snRNP)
- SNRPF (small nuclear ribonucleoprotein polypeptide F)
- TMCO6 (transmembrane and coiled-coil domains 6)
- TUT1 (terminal uridylyl transferase 1, U6 snRNA-specific)
- LSM2 (LSM2 homolog, U6 small nuclear RNA and mRNA degradation associated)
- SNU13 (small nuclear ribonucleoprotein 13)
- DDX23 (DEAD-box helicase 23)
- SNRNP27 (small nuclear ribonucleoprotein U4/U6.U5 subunit 27)
- ZNF511 (zinc finger protein 511)
- ZGPAT (zinc finger CCCH-type and G-patch domain containing)
